Organism: Homo sapiens
Source: Biocyc, Enrichment Map gene sets

Genes (4):
DAGLA, DAGLB, DDHD1, PLCB1

Pathway: 2-arachidonoylglycerol biosynthesis
Identifier: PWY-8052
